LINCS KinomeScan Kinase Inhibitor Targets
Organism: Homo sapiens
Source: Harmonizome
Kinase inhibitor targets from percent inhibition of kinases by small molecules measured using purified kinases

PIK3C2B, PIK3CA, PIK3C2G, PIK3CD (BEZ235)
EGFR, ERBB4, MKNK2, CDK8 (CP724714)
PIK3CD (WYE-125132)
PIK3CA, PIK3C2B, PIK3C2G (AZD-6482)
PIK3CB, PIK3CA, PIK3CD (GDC-0941)
PIK3CD, PIK3CA (KU63794)
DDR1, EPHA8, MAP3K20, EPHA3 (QL-XI-92)
PIK3CB (Sigma A6730)
ERBB4, RIPK2 (Lapatinib)
TGFBR2, FLT3, MAP3K20, STK36, FLT4, GAK (5z-7-oxozeaenol; A macrolide that is the 7-oxo derivative of zeaenol (the 5Z stereoisomer). Isolated from Fungi, it exhibits cytotoxic, antibacterial and inhibitory activity against NF-kappaB. (Chemical Entities of Biological Interest Ontology, CHEBI_67559))
DCLK2, DCLK1, TNK1 (XMD8-92; A dimethylpyrimido[4,5-b][1,4]benzodiazepin-6-one carrying at C-2 on the pyrimidine ring a [2-ethoxy-4-(4-hydroxypiperidin-1-yl)phenyl]amino substituent. It is an inhibitor of the BMK1 kinase pathway. (Chemical Entities of Biological Interest Ontology, CHEBI_60325))
ROCK2, ROCK1, NUAK2, LATS2 (GSK429286A)
PIP5K1A (XMD11-85h)
PIK3CD (NU7441)
ERBB3, NLK, STK36, CLK2, EPHB6 (CG-930)
IKBKB, MAPK7, CDK11B, CDK7, MYLK4, DYRK2 (BMS345541)
